# negative regulation of barbed-end actin filament capping (GO:2000813)

Organism: Mus musculus
Source: miEAA, GO Annotations indirect mature

microRNAs (1):
mmu-miR-1896
